regulation of catecholamine metabolic process (GO:0042069)
Mus musculus, miEAA, GO Annotations indirect mature

microRNAs (3):
mmu-miR-15a-5p, mmu-miR-541-5p, mmu-miR-24-3p
